# Stem cell, Undefined, Colorectal Cancer

Organism: Homo sapiens
Source: CellMarker 2.0
Tissue: Undefined
Condition: Colorectal Cancer

Marker genes (2):
- CD44 (CD44 molecule (IN blood group)): experiment (PMID 31772156)
- PROM1 (prominin 1): reported as CD133; experiment (PMID 31772156)

Cell Ontology: CL:0000034
Papers: DAPK1 loss triggers tumor invasion in colorectal tumor cells. Cell death & disease 2019 (PMID 31772156)
